Organism: Arabidopsis thaliana
Source: Gene Ontology annotations
Aspect: molecular function
Evidence codes: EXP inferred from experiment; IBA biological aspect of ancestor; IEA electronic annotation; IGI genetic interaction; IMP mutant phenotype

Genes annotated directly (4):
- DFC (DHFS-FPGS homolog C): enables, IGI with SGD:S000005767 PMID:11752472; IMP PMID:21070407; IEA; IBA
- DFD (DHFS-FPGS homolog D): enables, EXP PMID:11752472; IMP PMID:21070407; IEA; IBA
- DFB (DHFS-FPGS homolog B): enables, IGI with SGD:S000005767 PMID:11752472; IMP PMID:21070407; IEA; IBA
- GLA1 (Folylpolyglutamate synthetase family protein): enables, IEA

GO term: tetrahydrofolylpolyglutamate synthase activity
Catalysis of the reaction: ATP + tetrahydrofolyl-(Glu)(n) + L-glutamate = ADP + phosphate + tetrahydrofolyl-(Glu)(n+1).
Identifier: GO:0004326
Synonyms: folylpolyglutamate synthase activity
Parent terms: is a acid-amino acid ligase activity
